Organism: Homo sapiens
Source: Enrichr library CCLE Proteomics 2020
Set type: proteins with high abundance in a cell line or tissue by mass spectrometry
Resource: https://portals.broadinstitute.org/ccle

Genes (906):
LYPLA2 SLC35E1 KLF3 RABGEF1 NOPCHAP1 TNK2 PPCDC HEPHL1 ZNF12 MNT ATP2A1 SUMO2 CECR2 ZNF670 MTFR1L ARL14EP REPIN1 ABITRAM NSUN6 PEPD ZNF581 EIF3F ZNF566 RPTN S100A4
MED30 PCM1 NFATC2IP KLF16 NCF4 MAPDA TTF2 HAUS3 ELF1 DYRK1A NFE2L3 CCDC124 HMBS CHMP4B YTHDF2 RNF166 RAD52 RPTOR CCS POLR3D CEP170 CLEC3B SSBP4 THYN1 ERCC6L
ELK1 SDCCAG8 PRKRIP1 WDR24 SEPTIN6 RLIG1 SH3BGRL3 PTPN18 VRK3 CD320 CFL1 SMG7 SLC4A8 PIF1 DPH2 UBE2F VPS50 SPI1 CMPK2 AGFG2 C5orf22 SH3BGRL UBFD1 DCAF7 SAMSN1
CARM1 HLA-DPA1 ZNF195 ADD1 PSG4 EZH2 POLR3E GABPB1 LRCH4 PIN1 TNFRSF8 MAD1L1 MEMO1 BIN2 FKBP3 E2F4 CA2 DNAJC24 PPCS BABAM1 FAM117B CEP41 FNBP1 GMPR SEC14L1
HNRNPUL1 RPS25 APEX2 STON2 SNRNP27 JMJD8 HAUS7 ZNRF2 ZNF384 PJA2 CBFA2T3 SMAP2 TAL1 UBE2V1 PLAGL2 BANK1 HAUS2 RINL CCDC12 DNAJC7 RPS21 IMMP2L KMT2E ANKRD16 SHANK3
TOR1AIP2 ACTMAP FAM89A PRMT2IP ENO1 DDI2 CCDC9 HSF2 CLIC2 WIPF3 GPX7 UPF1 EIF5A TYK2 MYO9B RPS14 ATXN2 RPS6KC1 C14orf119 RNF146 ATXN7 ZNF8 HBA1 CRACD LSM14A
APBA2 TBCEL RBPMS2 TNIP3 NUDT1 GMFB RPL17 YJU2 TBCB SERBP1 SUPT4H1 CD33 POLR3B TRIM65 PHACTR4 ZFAND3 ZNF445 PYCARD BTF3L4 EIF3I SCAPER MTHFR CSF2RA YARS1 RNF113A
PPP1R14B SRM S100PBP PSTPIP2 METAP2 FSAF1 TARBP2 NHSL2 DNAJA1 MEIS2 N4BP2L1 FOXJ3 SNUPN VEZF1 ZNF74 IKBKG RPL8 PRG2 PKN1 ZNF768 HOXD8 ZNF653 HBG1 CHAF1A CCDC25
CCDC57 RCSD1 TRIM37 KSR1 RAVER1 EPS15L1 KLF13 IL1B C9orf78 PLIN3 SIKE1 ITGA2B PHKG2 ZFYVE1 CCDC85B CPOX SNX12 UPK2 ZKSCAN3 C1orf159 KAT8 PEAR1 HBG2 ZNF627 DCTN2
CNOT3 HAUS6 TCF3 TPK1 NUP58 MBNL1 CD34 HECTD3 VIPAS39 SOX12 CEP85 CCDC102B ASAH1 TP53 OSBPL6 PPP1R14A BLVRB TSEN34 MVB12A KDM5C CRTC1 RNF138 WDR44 GLCCI1 AVEN
MYL4 HHEX SHARPIN FKBP1A TTC9C TUT4 DOCK11 MAP7D3 POLR2M POLR1D RNH1 CMTM5 MED8 CWC15 KDM5B RPS12 ZNF761 WASH2P RPL23 BLOC1S1 APOC1 SIRAL2 CKB IRF7 INIP
GLMP C1orf52 TFR2 CHCHD2 MYO1G TRAF3IP3 PITHD1 LIX1L PPP1R8 ERG C1orf50 AAMDC GOLGA8Q TADA3 POFUT4 DNAJC9 KLF12 PDRG1 PGK1 UBXN2A TLN1 PDAP1 THEMIS2 PRKCSH GC
SSX2IP DUS3L POLR2C TTLL12 TMPO GATAD2A RPP14 NFE2 LDB1 ZNF273 ALKBH5 SAFB2 SNX15 TP53INP2 TGFB1 PUS7L MLLT10 MAPKAPK3 RASGRP2 DYNC1I1 ABRACL SMNDC1 AKIP1 RRP1B MPST
SMUG1 RTF2 LIPE ZBTB12 BAG6 GATA1 LENG9 ETV6 RUNX1 KNG1 ARFGAP2 ZNF836 CENPT ASH2L PGLS SUMO3 IGBP1 RPS24 GPATCH2L KDM3A MTSS1 PDCD4 TOMM20 DGKZ CCDC85C
WNK1 ZNF276 FBXO4 C2orf68 F10 CFP PCBP3 BCL7B FYB1 ZRANB3 ASNSD1 CST1 VIPR1 PARK7 SSBP3 TDG BCL7C GMFG TNIP2 ACD PICALM URI1 KLF1 DCTN4 PQBP1
C9orf40 RHOJ TTLL4 LRCH3 PSMF1 F9 UBE2NL PRG4 RHOG FAH GAPDH ZNF414 RCCD1 HSPB6 GPSM3 KTI12 CARD9 PDCD7 MADD RPL30 DPH6 GGCT FGFR1OP2 LDHD KIAA1614
ZDHHC6 ARHGEF18 GPHN TPM3 EPS15 EZH1 R3HCC1L KDM5D DNAJC8 TBKBP1 PPIL1 ALKBH4 THAP1 QTRT1 SCARF1 PLEKHO2 WBP11 BCL7A ITPA CSPP1 UBAC1 RNF220 MED31 IGFLR1 FAM222B
HMGN1 FBXO7 EXOSC6 FIGNL1 POLR2F SRP19 GPATCH11 PNPO NINL PECAM1 UBL7 CD84 CDPF1 RNASET2 CEP164 FAM204A FANCB CDC37 GIT2 ITGAM POLR2J SZRD1 BUB1B SPTA1 EIF4B
ZNF646 AARSD1 RBM42 VPS37A CD82 TRMT1 TNFRSF10C INO80E N4BP1 NCOA1 MGMT PCYT2 OGFOD2 UBOX5 RPS6 RGS10 FOXJ2 RBBP6 UBE2M CXXC1 CDK2AP1 ODAD2 MEX3B PMS1 RABEP1
PGAM1 CACNA1F NAA80 SH3GLB1 PRKCB KHNYN SF3A2 PEX5 PPP1R13B ZNF436 MTMR12 NMNAT3 GTF3A CR1 ITSN1 ERI1 ARHGDIB ZEB2 ALKBH3 FBXL12 ENPP3 BORCS6 UBE2N PROSER1 ASB9
NR2C2AP NRBF2 AMPD2 RSU1 BOLA2 ZNF668 ARSA INTS13 LAMTOR5 SHFL WDR74 GATA2 TXNL4B CHMP4A PFN1 ZNF317 ASPM RHAG BTK UBL5 SNW1 CNOT4 ANAPC16 ENO3 GSE1
APOM AKAP19 EDF1 BCAT1 HSPA8 RNF114 TPP1 F2 LZIC DUSP19 ICAM5 MYO1F UPRT STK26 DFFA EIF2AK1 BMP2K ENY2 ISYNA1 SHQ1 GLOD4 CHEK2 EIF4H PRXL2B PSME3IP1
SPAG7 RFXAP ZNF383 ITSN2 DOK3 GSDME RPL19 KIF13A SPATA33 MAP1S GTF2F1 FTSJ1 SERF2 TXNL1 MAZ CST7 RNASEH2A UBXN1 RTCB TMEM263 ALDOC RILP LMO2 JARID2 PLK4
ZC3HAV1L RPAP1 MCMBP VMAC HDAC7 ESD CPNE1 DOK1 ZBTB44 RYBP PPHLN1 EXOC3L2 SWSAP1 RFX7 CCDC6 XAF1 KATNA1 DNMT1 TIAM1 THUMPD2 SECISBP2 MAP3K3 CMPK1 BHMT SUPT20H
BID TAF9 ZNF3 ADD2 ZFAND1 FN3K PJA1 SIK3 ARMC7 SCML2 RELA MORC3 FDX2 DENND4C IKZF5 APOC2 SYNJ1 SAP30 KATNB1 ZNF557 SLC48A1 HMGB1 KCNQ5 ZNHIT1 TMOD1
CSTB CBFA2T2 RTCA GEMIN2 CCDC28B SPATA2 KLHDC8B TPMT FCGR2A SCLY ZNF609 SMIM1 BLOC1S5 PRPF18 CCDC92 CHMP4C ARHGAP6 PIP4K2A FAM117A GLRX3 MMP10 RPUSD2 UBL4A HBE1 GTF2F2
HAUS4 GTF2E2 ARMC6 PPP1R11 ELOF1 CWC25 CUTC DCUN1D1 DYNC1I2 SRR USH2A STEEP1 WDR37 ZNF385B PRKCG OGN FHIT COMMD3 TSNARE1 COMMD3-BMI1 DCTN6 MTERF2 TSEN54 LHPP STMN4
HDIP1 UROD ZNF526 HBB KDM4B RAC1 GINS2 CD53 ZNF184 CCDC88A MMACHC RPAP2 STAC MNAT1 RFK TESK2 WASHC2C SEPHS2 E2F3 YRDC NEFM TRAFD1 SDSL MYZAP IQCN
TCF4 DIP2A FYRD1 TPM4 PLXNC1 CAMKK2 KIFAP3 ZNF460 UBE2G1 FBXO30 HAVCR2 NECAP2 MAPKAP1 CDC37L1 HMGN5 CRLF3 VTN BRAP GSTP1 CA1 TMA7 TCF12 ALAD HBS1L MYO9A
APOE RNF181 MINPP1 PFAS UBA52 LRRC47 STAP1 TRPC4 CDK5 ZFPM1 FMNL3 RELT SRSF3 ZNF738 HIPK1 FAM221A PROS1 TRAPPC2L EIF3G IMPDH1 DNM2 SECISBP2L ANKLE1 DNAJC2 SOD1
IKZF1 PHF6 ZNF511 USP15 RREB1 TATDN2 MYPOP RAC2 ZNF358 MCRIP1 RPL31 ZMAT2 NT5C DERA SH3GL1 RANGRF ALOX5AP SERPINB9 USP32 SOS1 BLVRA PABIR2 MCPH1 ZNF548 PBX2
C12orf43 CNRIP1 DNAJB1 NUDT4 CHAC1 UPF3B ERI3 MPP1 FAM32A NEDD8-MDP1 ANK1 IGLL5 ZNF706 RCC1 RPIA SLC39A8 MPI SLBP NEO1 BAP18 BACC1 FAU SERF1A CRTC3 ZNF787
TANC1 ZNF362 TLN2 HDGFL2 STXBP2 ZNF564 VASP ANKRD27 ZNF395 RPS15 PXMP2 SASS6 UBXN6 FAAP20 HAUS1 DENR MINDY4 CZIB ALDOA CD36 ZNF174 CENATAC DNAJC12 TRIM28 GINS3
PSMD4 B9D1 GRB10 EGFL7 MKRN2 MATK XK TPI1 FSCN1 PTRHD1 KXD1 PSMC6 PCYT1B PSMD9 CAPZA1 KIAA0232 TECPR1 APPL1 ADAT2 PEX7 NDEL1 TNRC6A ZNF433 PFKFB4 EPSTI1
DNAAF10 ATXN2L ZMYM5 MED26 ITGAX CBX3 RPA2 ZC3HAV1 POLR3K SOSTDC1 STRAP LGALS9 KCTD15 NARF RPS8 KHDRBS1 MED10 CNPY3 ELF4 MTAP MYH10 TXLNA RPA3 KEAP1 VPS72
TEPSIN ANKRD17 MYB LCORL RAP1GAP2 KDM2B CAT PUM1 LIMD2 CIAPIN1 HAUS8 GNG2 CASKIN1 RPS5 DR1 STAT5A SELENOH GPBP1L1 GGA3 ATE1 RGS18 MIIP SVBP MAML3 MCOLN1
TFAM MICAL2 PPP1R3G DOK2 ARHGEF6 PRKAR1B

Set: MOLM16 HAEMATOPOIETIC AND LYMPHOID TISSUE TenPx37
